Aura
Homo sapiens, DisGeNET, curated associations

UMLS: C0236018
Class: Finding

Associated genes (82):
- ADRA2A (adrenoceptor alpha 2A): score 0.30; CTD; 1 papers
- AKT1 (AKT serine/threonine kinase 1): score 0.30; CTD; 1 papers
- ALB (albumin): score 0.30; CTD; 2 papers
- BDNF (brain derived neurotrophic factor): score 0.30; CTD; 1 papers
- CHD2 (chromodomain helicase DNA binding protein 2): score 0.30; CTD; 2 papers
- CHRM1 (cholinergic receptor muscarinic 1): score 0.30; CTD; 1 papers
- CHRM2 (cholinergic receptor muscarinic 2): score 0.30; CTD; 1 papers
- DDX3X (DEAD-box helicase 3 X-linked): score 0.30; CTD; 1 papers
- DNM1 (dynamin 1): score 0.30; CTD; 1 papers
- DYRK1A (dual specificity tyrosine phosphorylation regulated kinase 1A): score 0.30; CTD; 1 papers
- EEF1A2 (eukaryotic translation elongation factor 1 alpha 2): score 0.30; CTD; 1 papers
- ERN1 (endoplasmic reticulum to nucleus signaling 1): score 0.30; CTD; 1 papers
- FOXG1 (forkhead box G1): score 0.30; CTD; 1 papers
- FLNA (filamin A): score 0.30; CTD; 1 papers
- FOLR1 (folate receptor alpha): score 0.30; CTD; 1 papers
- FOS (Fos proto-oncogene, AP-1 transcription factor subunit): score 0.30; CTD; 1 papers
- FOSB (FosB proto-oncogene, AP-1 transcription factor subunit): score 0.30; CTD; 1 papers
- GABRB2 (gamma-aminobutyric acid type A receptor subunit beta2): score 0.30; CTD; 1 papers
- GABRB3 (gamma-aminobutyric acid type A receptor subunit beta3): score 0.30; CTD; 2 papers
- GFAP (glial fibrillary acidic protein): score 0.30; CTD; 1 papers
- GNAO1 (G protein subunit alpha o1): score 0.30; CTD; 1 papers
- GPX1 (glutathione peroxidase 1): score 0.30; CTD; 1 papers
- GRIN2A (glutamate ionotropic receptor NMDA type subunit 2A): score 0.30; CTD; 2 papers
- GRIN2B (glutamate ionotropic receptor NMDA type subunit 2B): score 0.30; CTD; 2 papers
- GRM1 (glutamate metabotropic receptor 1): score 0.30; CTD; 1 papers
- HNRNPU (heterogeneous nuclear ribonucleoprotein U): score 0.30; CTD; 1 papers
- ILK (integrin linked kinase): score 0.30; CTD; 1 papers
- KCNH1 (potassium voltage-gated channel subfamily H member 1): score 0.30; CTD; 2 papers
- KCNQ2 (potassium voltage-gated channel subfamily Q member 2): score 0.30; CTD; 2 papers
- MECP2 (methyl-CpG binding protein 2): score 0.30; CTD; 1 papers
- MEF2C (myocyte enhancer factor 2C): score 0.30; CTD; 2 papers
- NPY (neuropeptide Y): score 0.30; CTD; 2 papers
- NPY2R (neuropeptide Y receptor Y2): score 0.30; CTD; 1 papers
- OPRD1 (opioid receptor delta 1): score 0.30; CTD; 1 papers
- OPRM1 (opioid receptor mu 1): score 0.30; CTD; 1 papers
- P2RX4 (purinergic receptor P2X 4): score 0.30; CTD; 1 papers
- ABCB1 (ATP binding cassette subfamily B member 1): score 0.30; CTD; 2 papers
- POLG (DNA polymerase gamma, catalytic subunit): score 0.30; CTD; 1 papers
- POMC (proopiomelanocortin): score 0.30; CTD; 1 papers
- PURA (purine rich element binding protein A): score 0.30; CTD; 1 papers
- SCN1A (sodium voltage-gated channel alpha subunit 1): score 0.30; CTD; 4 papers
- SCN2A (sodium voltage-gated channel alpha subunit 2): score 0.30; CTD; 3 papers
- SCN8A (sodium voltage-gated channel alpha subunit 8): score 0.30; CTD; 2 papers
- SELENOW (selenoprotein W): score 0.30; CTD; 1 papers
- SLC1A1 (solute carrier family 1 member 1): score 0.30; CTD; 1 papers
- SLC1A2 (solute carrier family 1 member 2): score 0.30; CTD; 1 papers
- SLC1A3 (solute carrier family 1 member 3): score 0.30; CTD; 1 papers
- SLC6A1 (solute carrier family 6 member 1): score 0.30; CTD; 1 papers
- SLC12A2 (solute carrier family 12 member 2): score 0.30; CTD; 1 papers
- SNAP25 (synaptosome associated protein 25): score 0.30; CTD; 1 papers
- CDKL5 (cyclin dependent kinase like 5): score 0.30; CTD; 1 papers
- STXBP1 (syntaxin binding protein 1): score 0.30; CTD; 1 papers
- TGFB1 (transforming growth factor beta 1): score 0.30; CTD; 1 papers
- TSC1 (TSC complex subunit 1): score 0.30; CTD; 2 papers
- TSC2 (TSC complex subunit 2): score 0.30; CTD; 1 papers
- TXNRD1 (thioredoxin reductase 1): score 0.30; CTD; 1 papers
- UBE3A (ubiquitin protein ligase E3A): score 0.30; CTD; 1 papers
- VDAC1 (voltage dependent anion channel 1): score 0.30; CTD; 1 papers
- VDAC2 (voltage dependent anion channel 2): score 0.30; CTD; 1 papers
- SMC1A (structural maintenance of chromosomes 1A): score 0.30; CTD; 1 papers
- SPARCL1 (SPARC like 1): score 0.30; CTD; 1 papers
- KCNAB2 (potassium voltage-gated channel subfamily A regulatory beta subunit 2): score 0.30; CTD; 1 papers
- SYNGAP1 (synaptic Ras GTPase activating protein 1): score 0.30; CTD; 2 papers
- CERT1 (ceramide transporter 1): score 0.30; CTD; 1 papers
- STAMBP (STAM binding protein): score 0.30; CTD; 1 papers
- WDR45 (WD repeat domain 45): score 0.30; CTD; 1 papers
- P2RX2 (purinergic receptor P2X 2): score 0.30; CTD; 1 papers
- IQSEC2 (IQ motif and Sec7 domain ArfGEF 2): score 0.30; CTD; 1 papers
- CNTNAP2 (contactin associated protein 2): score 0.30; CTD; 2 papers
- AUTS2 (activator of transcription and developmental regulator AUTS2): score 0.30; CTD; 1 papers
- ANKRD11 (ankyrin repeat domain 11): score 0.30; CTD; 1 papers
- SLC4A10 (solute carrier family 4 member 10): score 0.30; CTD; 1 papers
- SLC12A5 (solute carrier family 12 member 5): score 0.30; CTD; 2 papers
- ARID1B (AT-rich interaction domain 1B): score 0.30; CTD; 1 papers
- PCDH19 (protocadherin 19): score 0.30; CTD; 1 papers
- ALG13 (ALG13 UDP-N-acetylglucosaminyltransferase subunit): score 0.30; CTD; 1 papers
- L2HGDH (L-2-hydroxyglutarate dehydrogenase): score 0.30; CTD; 1 papers
- ASXL3 (ASXL transcriptional regulator 3): score 0.30; CTD; 1 papers
- STX1B (syntaxin 1B): score 0.30; CTD; 1 papers
- RAB39B (RAB39B, member RAS oncogene family): score 0.30; CTD; 1 papers
- NEXMIF (neurite extension and migration factor): score 0.30; CTD; 1 papers
- HCN1 (hyperpolarization activated cyclic nucleotide gated potassium channel 1): score 0.30; CTD; 1 papers
